Organism: Homo sapiens
Source: Rat Genome Database disease ontology annotations
Evidence codes: IAGP association of genotype and phenotype

Genes annotated directly (1):
- CLCN2 (chloride voltage-gated channel 2): IAGP from ClinVar; IAGP from ClinVar PMID:15505175; IAGP from ClinVar PMID:16199547; 6 more | susceptibility, IAGP from OMIM

Disease: Idiopathic Generalized Epilepsy 11
An idiopathic generalized epilepsy that has material basis in heterozygous mutation in the CLCN2 on chromosome 3q27.1.
Identifier: DOID:9009303
Synonyms: EIG11
Parent terms: is a juvenile absence epilepsy; is a juvenile myoclonic epilepsy; is a Idiopathic Generalized Epilepsy
